Hypertrophic Cardiomyopathy
Homo sapiens, DisGeNET, all sources

UMLS: C0007194
Class: Disease or Syndrome

Score 0.3 or more (60):
- MYH7 (myosin heavy chain 7)
- TNNT2 (troponin T2, cardiac type)
- ACTC1 (actin alpha cardiac muscle 1)
- MYBPC3 (myosin binding protein C3)
- TNNI3 (troponin I3, cardiac type)
- MYH6 (myosin heavy chain 6)
- TRIM63 (tripartite motif containing 63)
- ACTA1 (actin alpha 1, skeletal muscle)
- KCNQ1 (potassium voltage-gated channel subfamily Q member 1)
- KLF10 (KLF transcription factor 10)
- CASQ2 (calsequestrin 2)
- MYL2 (myosin light chain 2)
- RAF1 (Raf-1 proto-oncogene, serine/threonine kinase)
- TNNC1 (troponin C1, slow skeletal and cardiac type)
- TPM1 (tropomyosin 1)
- TTN (titin)
- PRKAG2 (protein kinase AMP-activated non-catalytic subunit gamma 2)
- SCO2 (synthesis of cytochrome C oxidase 2)
- MYL3 (myosin light chain 3)
- VCL (vinculin)
- FHOD3 (formin homology 2 domain containing 3)
- ATAD3A (ATPase family AAA domain containing 3A)
- SLC25A4 (solute carrier family 25 member 4)
- GAA (alpha glucosidase)
- LAMP2 (lysosome associated membrane protein 2)
- NDUFS1 (NADH:ubiquinone oxidoreductase core subunit S1)
- PTPN11 (protein tyrosine phosphatase non-receptor type 11)
- ALPK3 (alpha kinase 3)
- MYL4 (myosin light chain 4)
- RYR2 (ryanodine receptor 2)
- TCAP (titin-cap)
- MYOZ2 (myozenin 2)
- CACNA1C (calcium voltage-gated channel subunit alpha1 C)
- ANKRD1 (ankyrin repeat domain 1)
- OBSCN (obscurin, cytoskeletal calmodulin and titin-interacting RhoGEF)
- DSP (desmoplakin)
- FASN (fatty acid synthase)
- HSPD1 (heat shock protein family D (Hsp60) member 1)
- SLC9A1 (solute carrier family 9 member A1)
- TP53 (tumor protein p53)
- MYL7 (myosin light chain 7)
- MYPN (myopalladin)
- CACNB2 (calcium voltage-gated channel auxiliary subunit beta 2)
- CAV1 (caveolin 1)
- HSPB1 (heat shock protein family B (small) member 1)
- IDH2 (isocitrate dehydrogenase (NADP(+)) 2)
- INS (insulin)
- MYC (MYC proto-oncogene, bHLH transcription factor)
- NME1 (NME/NM23 nucleoside diphosphate kinase 1)
- POMC (proopiomelanocortin)
- TBCA (tubulin folding cofactor A)
- TMPO (thymopoietin)
- TNNC2 (troponin C2, fast skeletal type)
- MYOM1 (myomesin 1)
- RASSF1 (Ras association domain family member 1)
- HEY2 (hes related family bHLH transcription factor with YRPW motif 2)
- PDLIM3 (PDZ and LIM domain 3)
- KAT8 (lysine acetyltransferase 8)
- MYLK2 (myosin light chain kinase 2)
- CALR3 (calreticulin 3)

Score 0.1 to 0.3 (235):
JPH2, EDN1, CAV3, NPPA, CD36, ADM, BCL2, CAPN2, CASP3, GLA, HTR2B, ICAM1, PEPD, PKD1, NMNAT2, MTPN, XIRP1, FHL1, PLN, FXN, ACTN2, MTO1, KRAS, RIT1, SCO1,
SOS1, BRAF, COX15, CRYAB, HRAS, MT-ND1, NDUFV2, MAP2K1, TGFB1, SHOC2, BSCL2, MRPS22, ELAC2, ACADVL, BRCA1, DSG2, ELN, HLA-B, KCNJ8, LMNA, OPA1, SLC25A3, PPARG, SURF1, TAFAZZIN,
AGPAT2, MRPL3, ACAD9, NDUFAF1, TMEM70, MRPS14, MRPL44, CAVIN1, COA6, BOLA3, COA5, ACADL, ACTB, ADAR, AGT, ATP5F1E, ATP6V1A, BCS1L, BRCA2, CASR, COX6B1, COX7B, COX8A, COX10, CPT1A,
ACE, DLD, SARDH, ECHS1, EMD, ERCC4, FANCA, FANCC, FANCD2, FANCE, FAH, FANCB, FANCF, FANCG, FOS, GATA4, GLB1, GTF2I, HSD17B10, HADHA, HADH, HCCS, HLA-C, IL12B, LIMK1,
MC2R, MIPEP, MT-ATP6, MT-CO1, MT-CO2, MT-CO3, MT-ND2, MT-ND3, MT-ND4, MT-ND5, MT-ND6, MT-TE, MT-TF, MT-TH, MT-TK, MT-TL1, MT-TN, MT-TQ, MT-TS1, MT-TS2, MT-TV, MT-TW, NAGA, NDUFA1, NDUFA2,
COXFA4, NDUFA6, NDUFA9, NDUFA10, NDUFB3, NDUFB8, NDUFB9, NDUFB10, NDUFS2, NDUFS3, NDUFV1, NDUFS4, NDUFS6, NDUFS8, NF1, NRAS, PDHA1, PMM2, PPP1CB, PRH1, PRH2, MAP2K2, RAD51, RAD51C, REN,
RFC2, RGS3, SDHA, SDHB, SDHD, SLC22A5, STAR, MLX, TPI1, TTPA, CLIP2, XRCC2, CSRP3, BAZ1B, AIP, BAG3, GTF2IRD1, ABCC9, MAD2L2, RNASEH2A, TXNRD2, LIAS, TREX1, FASTKD2, PMPCA,
SYNE2, VPS13A, SYNE1, MLYCD, NNT, NDUFAF3, SAMHD1, TBL2, COQ2, NDUFAF4, UBE2T, NDUFA13, TACO1, TIMMDC1, LIPT1, SUFU, NDUFB11, FANCL, RFWD3, FANCI, SLC30A10, FOXRED1, AGK, TMEM126B, NDUFA12,
ALG1, MRAP, AARS2, FANCM, IFIH1, VPS33A, FTO, NDUFAF5, GNPTAB, TMEM43, RNASEH2B, PALB2, NUBPL, SLC19A3, SLC2A10, GPR101, BRIP1, RNASEH2C, COA8, SLX4, COX14, ATPAF2, NDUFAF2, COG7, COX20,
MTFMT, NDUFA11, NDUFAF6, TAPT1, NEK8, NDUFS7, CEP85L, SDHAF1, PET100, RPL36A-HNRNPH2

Score below 0.1, mostly text-mined (264):
AGTR1, APRT, MFAP1, TTR, CYP11B2, FLNC, NPPB, HLA-A, IGF1, MUC2, SCD, SGCD, TNF, MARCKSL1, MIR29A, ACTA2, CRP, DES, LGALS3, MMP2, NOS3, CHD1L, ACE2, AKT1, CALCR,
CD59, COL1A1, DMPK, FHL2, MTOR, IGFBP3, LUM, NR3C2, MMP9, RNR2, MYBPC1, MYBPC2, MAPK3, SCN5A, SI, STK11, VWF, LZTR1, MGAM, PDLIM5, RETN, MYH14, GTPBP3, NEXN, MIR155,
MIR27A, MIR451A, ABO, ACACA, ADRB1, AGTR2, AR, ARSD, ATM, ATP2A2, AVP, BDNF, BTF3P11, CA8, CALR, CLCN3, CMA1, COL1A2, COL4A1, SLC31A1, DPP6, RCAN1, DTNB, E2F1, EDN2,
ELAVL2, EPHB2, ESR1, ESRRG, FKTN, GAPDH, MSTN, GFI1, GJA1, GNAS, NR3C1, GZMB, HDAC2, HFE, HIF1A, HLA-DPB1, HMBS, HMOX1, PRMT1, HSPA2, HSP90AA1, IARS1, IGF1R, IGF2, IGFBP1,
CCN1, IL10, IL18, INSR, KARS1, LDLR, MXD1, MEF2A, MEF2C, MEOX1, MAP3K11, KMT2A, MT-CYB, MT-TI, MYBPH, MYL1, MYLK, NOS1, NPR1, NPTX2, NRAP, TNFRSF11B, P2RX7, CNTN3, PRKN,
PIK3C3, PIK3CA, PIK3CB, PIK3CD, PIK3CG, PKP2, PRB1, PRKAA1, PRKCH, MAPK1, MAPK7, PVALB, RING1, RNASE3, RORC, RPS6, S100A4, SCN10A, CCL11, CCL19, SET, SLC5A1, SLC6A4, SLC6A8, SMARCA4,
SNTA1, SRI, STAT3, SULT1E1, SYK, TFPI, THY1, TIMP2, TLR4, TPM2, TPM3, TRPC1, TSC1, TXN, VEGFA, YY1, ZNF80, FZD5, PLA2G7, NR4A3, SMC1A, FZD1, SUCLG1, APLN, WASF1,
NOL3, SLC33A1, PTTG1, PPIG, EIF2AK3, GDF15, IKBKE, KDM4A, NOS1AP, BMS1, HCN4, AKAP9, GDF11, TUBA1B, MYL9, NEBL, HTATIP2, MYL12A, CELF1, CELF2, PPARGC1A, LYVE1, FERMT2, COPS5, IMMT,
LDB3, MRAS, MAPK8IP3, CRTC1, SMUG1, ITGB1BP2, CTNNA3, LINC00312, RMDN1, CAB39, ADAM22, KLHL24, RMDN3, QRSL1, MEG3, SYBU, IARS2, VPS11, CCDC47, PELI1, VARS2, FSD1, MUL1, SCD5, MINDY3,
TRPM3, COL18A1, FSD1L, TRIM55, PRDM6, MYOCD, MUC16, MYL12B, CYTOR, XIRP2, ZNF418, SMYD1, RMDN2, CBLL2, PDIA3P1, PCSK9, H19, BPIFA4P, MALAT1, MIR10B, MIR139, MIR17, MIR182, MIR195, MIR20A,
MIR204, MIR21, MIR214, MIR221, MIR23A, MIR34C, MIAT, LMOD2, LOC606724, MIR486-1, INS-IGF2, LINC01672, MIR4423, PGR-AS1
